ZSCAN12 (zinc finger and SCAN domain containing 12)
Homo sapiens, ChEA3, ARCHS4 co-expression library

Content: the 300 genes whose expression follows the factor's most closely across public RNA-seq samples

Co-expressed genes (300):
IGLVVI-22-1, GALR1, MRPS17P3, ZNF713, OR4N1P, IMP3P1, MINK1, NUCB1, ZNF850, TCF23, ZNF774, RAB1B, CHMP4B, RPL39P18, ZNF891, NF1P3, PRKACA, CAPNS1, NENFP2, ZBTB8B, GNB2, LRRC49, ZNF793, MGAT4B, CENPB,
AKT1, GRINA, RAB11AP1, APH1A, CA5A, SDF4, WDR1, LAMP1, IZUMO2, TFE3, FAM221A, NFE2L1, ARF3, ZNF829, CTDNEP1, TLE5, NREP, ZNF8, OLA1P3, LRP10, MLLT11, ZNF431, PCDHA4, PLEKHM2, INF2,
GK5, CXADR, FAM120A, GNAI2, PNPLA6, RAB5C, CD200, TUBA1A, NPFFR1, SSBP2, ZNF382, DNAJC5, PTPA, FLII, ATXN7L3, ZNF506, ZNF620, CDC42BPB, WSB1, CORO1B, ZNF665, CAPN1, PPP1R12C, ZNF738, GNB1,
MMS22L, PCDHA9, HCAR1, CBX5, AP4S1, RXRA, TRAF7, ELOCP33, KIR3DX1, ZBTB7B, MYO1C, HMGB1P36, ANXA11, MARCHF6, ISY1-RAB43, LASP1, TMEM259, DVL1, UPF1, ZKSCAN3, PGAP6, PPP5D1P, NACC1, ZNF556, ZFP82,
CATSPERG, FOXL2NB, GIPC1, U2AF2, ATP1A4, RO60, ACBD7, ZNF286B, ZNF785, SZRD1, KCTD19, RAB35, MOGS, PPP6R1, P4HB, TLCD2, RPS6KA4, ZNF124, PPP1R9B, NIBAN2, ZNF716, TUT4, ZYX, LHFPL5, TYW5,
MORN3, GPR137C, SKA1, CSNK1G2, PRKCSH, OGFR, MYH9, SBNO2, ZNF554, ESRRA, DNAJB2, DRAXIN, ITPK1, PLXNB2, FNBP1L, ZNF43, TLN1, RHOC, FER1L5, BTF3L4, ACTN1, FAM227A, OR7D2, INPPL1, XKR9,
CD81, ACTN4, PXN, INTS1, ZNF674, OR5B1P, SPATA6L, CEACAM22P, TPD52L2, MPV17L, SIRPA, CNOT4, GEMIN6, PKD1L2, CLPTM1, EHBP1L1, TMEM68, TPTE2P2, P2RX5-TAX1BP3, BTBD2, ZBTB8A, STMN1, ACADVL, PAAF1, PRR19,
CANT1, CABP4, TMEM266, OAZ1, MARK2, BSG, TSLIG3C, CAPZB, GANAB, ORC4, ADAM15, HYKK, CRYZL1, ZNF843, ACVR2A, ZNF195, CEP170B, SRP9, TMEM105, CCDC122, SOX11, SHPRH, RRBP1, FBRS, AGO3,
LINC02210, PSPN, ATP6V0C, PLEKHD1, CIC, MCF2L2, NUGGC, KLF16, CTCFL, SLC35E3, SLC26A8, PCNX3, SCAF1, GTF2IP7, ABHD17A, FZD3, TAOK2, NELFB, GTF2IRD2, ZNF568, LRRC57, HDAC2, BCL9L, IPO5P1, ZNF37BP,
KIF1C, SFXN2, SORBS3, RRAS, ZDHHC15, ZDHHC7, ARID2, RRN3P1, TRIM73, ZMIZ2, SART1, WDTC1, MRPL42, CNOT12, MED17, EFHD2, ACTG1P9, BCL2L14, HNRNPUL2-BSCL2, RGPD5, MAP7D1, TMED9, XPNPEP3, BAG6, TRAPPC2,
DMC1, ZNF99, CTDSP1, ZNF708, ARHGDIA, ZNF320, SH3GLB2, AP2M1, TCERG1, CHAF1B, PLCB3, GRN, S100A11, KIF6, MTND4LP11, DCAF16, ZFP14, ZNF814, SOX4, CLTB, PTGR2, ZNF286A, ZBTB3, ATP1A1, IARS2P1,
ZNF865, KIAA2013, DLX2, TCEANC2, LYRM7, NOP9, BCAS4, DAND5, ARAP1, CLCN7, ZNF16, ZNF396, SRSF10, CNKSR3, NOL9, ZNF70, LMF2, ZNF626, ZNF273, ZNF100, TRIM8, ZNF445, FAM153CP, SMARCD2, FUBP1
